Overfolded Helix
Homo sapiens, Harmonizome dataset DisGeNET Gene-Phenotype Associations

A condition in which the helix is folded over to a greater degree than normal. That is, excessive curling of the helix edge, whereby the free edge is parallel to the plane of the ear. (Human Phenotype Ontology, HP_0000396)

Link: https://www.disgenet.org/browser/0/1/0/C1837731
Set type: phenotype
Association: gene-phenotype associations curated from genetic association studies
Measurement: genetic association by data aggregation from genome-wide association and other genetic association studies

Genes (46):
- ACTB (actin beta)
- AMER1 (APC membrane recruitment protein 1)
- ARVCF (ARVCF delta catenin family member)
- BCL11A (BCL11 transcription factor A)
- BCOR (BCL6 corepressor)
- BHLHA9 (basic helix-loop-helix family member a9)
- CHD7 (chromodomain helicase DNA binding protein 7)
- CLIC2 (CLIC family member 2)
- COMT (catechol-O-methyltransferase)
- CPT2 (carnitine palmitoyltransferase 2)
- CSPP1 (centrosome and spindle pole associated protein 1)
- DACT1 (dishevelled binding antagonist of beta catenin 1)
- EBF3 (EBF transcription factor 3)
- EFTUD2 (elongation factor Tu GTP binding domain containing 2)
- FBN1 (fibrillin 1)
- FOXP2 (forkhead box P2)
- GNB1 (G protein subunit beta 1)
- GP1BB (glycoprotein Ib platelet subunit beta)
- HIRA (histone cell cycle regulator)
- HSPG2 (heparan sulfate proteoglycan 2)
- JMJD1C (jumonji domain containing 1C)
- KANSL1 (KAT8 regulatory NSL complex subunit 1)
- KIAA0586 (KIAA0586)
- LONP1 (lon peptidase 1, mitochondrial)
- NAA10 (N-alpha-acetyltransferase 10, NatA catalytic subunit)
- NALCN (sodium leak channel, non-selective)
- NFIX (nuclear factor I X)
- PIGA (phosphatidylinositol glycan anchor biosynthesis class A)
- PIGL (phosphatidylinositol glycan anchor biosynthesis class L)
- PIGN (phosphatidylinositol glycan anchor biosynthesis class N)
- PPP1CB (protein phosphatase 1 catalytic subunit beta)
- PPP2R3C (protein phosphatase 2 regulatory subunit B''gamma)
- PSEN1 (presenilin 1)
- RAD51 (RAD51 recombinase)
- RERE (arginine-glutamic acid dipeptide repeats)
- RREB1 (ras responsive element binding protein 1)
- SALL1 (spalt like transcription factor 1)
- SEC24C (SEC24 homolog C, COPII component)
- SEMA3E (semaphorin 3E)
- SLC26A2 (solute carrier family 26 member 2)
- TBX1 (T-box transcription factor 1)
- TBX2 (T-box transcription factor 2)
- TFAP2A (transcription factor AP-2 alpha)
- TRIM8 (tripartite motif containing 8)
- TWIST1 (twist family bHLH transcription factor 1)
- UFD1 (ubiquitin recognition factor in ER associated degradation 1)
